Organism: Mus musculus
Source: Mouse Genome Informatics, Mammalian Phenotype annotations of single-gene genotypes

Genes whose perturbation gives this phenotype (1):
- Pax9 (paired box 9): Pax9<tm1Rbal>/Pax9<tm1Rbal> PMID:9732271

Phenotype: absent Reichert cartilage
absence of the cartilage normally found in the mesenchyme of the second branchial arch in the embryo, from which develop the stapes, the styloid processes, the stylohyoid ligaments, and the lesser cornua of the hyoid bone
Identifier: MP:0004916
Synonyms: absent Reicherts cartilage
Parent terms: is a abnormal Reichert's cartilage morphology
